# translational attenuation

Organism: Homo sapiens
Source: Harmonizome dataset GO Biological Process Annotations 2015
Set type: biological process

Translational attenuation is a regulatory mechanism analogous to ribosome-mediated transcriptional attenuation. The system requires the presence of a short ORF, called a leader peptide, encoded in the mRNA upstream of the ribosome-binding site and start codon of the gene whose translation is to be regulated. Certain conditions, such as presence of the antibiotic tetracycline in bacteria or amino acid starvation, may cause slowing or stalling of the ribosome translating the leader peptide. The stalled ribosome masks a region of the mRNA and affects which of two alternative mRNA folded structures will form, therefore controlling whether or not a ribosome will bind and initiate translation of the downstream gene. Translational attenuation is analogous to ribosome-mediated transcriptional attenuation, in which mRNA remodeling caused by ribosome stalling regulates transcriptional termination rather than translational initiation. (Gene Ontology, GO_0009386)

Genes (2):
- TRAP1 (TNF receptor associated protein 1)
- YBX2 (Y-box binding protein 2)

Link: http://amigo.geneontology.org/amigo/term/GO:0009386
